GOBP_CELL_CELL_JUNCTION_DISASSEMBLY
Mus musculus, MSigDB 2026.2.Mm, GO biological process

cell-cell junction disassembly

Exact source: GO:0150147

Members (7):
Abcc8 Fer Il1b Mylk3 Snai2 Tgfb3 Tgfbr1
